mmu05218 Melanoma
Mus musculus, miEAA, miRWalk Pathways mature

microRNAs (54):
mmu-miR-1a-3p, mmu-miR-122-5p, mmu-miR-217-5p, mmu-miR-302d-3p, mmu-miR-181a-5p, mmu-miR-205-5p, mmu-miR-295-3p, mmu-miR-758-3p, mmu-miR-297a-5p, mmu-miR-30e-5p, mmu-miR-106b-5p, mmu-miR-20a-5p, mmu-miR-449a-5p, mmu-let-7b-5p, mmu-miR-291b-3p, mmu-miR-219a-5p, mmu-miR-16-5p, mmu-miR-425-5p, mmu-miR-335-5p, mmu-miR-301b-3p, mmu-miR-17-5p, mmu-miR-30a-5p, mmu-miR-126a-3p, mmu-miR-340-5p, mmu-miR-15a-5p,
mmu-miR-7b-5p, mmu-miR-362-5p, mmu-miR-150-5p, mmu-miR-26a-5p, mmu-miR-223-3p, mmu-miR-19b-3p, mmu-miR-136-5p, mmu-miR-451a, mmu-miR-93-5p, mmu-miR-124-3p, mmu-miR-21a-5p, mmu-miR-24-3p, mmu-miR-195a-5p, mmu-miR-216a-5p, mmu-mir-137, mmu-mir-29a, mmu-miR-149-5p, mmu-miR-709, mmu-miR-486a-5p, mmu-miR-294-3p, mmu-miR-18a-5p, mmu-miR-101a-3p, mmu-miR-31-5p, mmu-miR-324-3p, mmu-miR-291a-3p,
mmu-miR-9-5p, mmu-miR-133a-3p, mmu-miR-214-3p, mmu-miR-155-5p
